stomach glandular epithelium
Mus musculus, Alliance of Genome Resources curated wild-type expression

Identifier: EMAPA:35814
Parent terms: is a stomach epithelium
Aspect: anatomical structure

Genes expressed here (11):
- Cdh1 (cadherin 1): (TS28, immunohistochemistry) PMID:7493641
- Cdh4 (cadherin 4): (TS26, immunohistochemistry) PMID:7493641
- Lgr5 (leucine rich repeat containing G protein coupled receptor 5): (TS28, knock-in reporter) PMID:30323305; (TS28, knock-in reporter) PMID:17934449
- Lrig1 (leucine-rich repeats and immunoglobulin-like domains 1): (TS28, immunohistochemistry) PMID:30323305; (TS28, knock-in reporter) PMID:30323305
- Ocln (occludin): (TS28, immunohistochemistry) PMID:17666436
- Pcdh19 (protocadherin 19): (TS26, RNA in situ) PMID:16682261
- Pglyrp3 (peptidoglycan recognition protein 3): (TS28, immunohistochemistry) PMID:15177568
- Scpep1 (serine carboxypeptidase 1): (TS28, immunohistochemistry) PMID:16461364
- Shroom2 (shroom family member 2): (TS28, immunohistochemistry) PMID:17666436
- Tjp1 (tight junction protein 1): (TS28, immunohistochemistry) PMID:17666436
- Vsig1 (V-set and immunoglobulin domain containing 1): (TS28, immunohistochemistry) PMID:21991385
